SCRT1 (scratch family transcriptional repressor 1)
Homo sapiens, ChEA3 tissue library, innate immunity

Content: genes co-expressed with the factor in samples of this tissue

Co-expressed genes (300):
APC2, NKAIN1, BRSK2, BRSK1, SLC22A17, TFAP2B, MEX3A, L1CAM, AUTS2, CNTFR, KIF1A, CACNG7, SEPTIN3, SBK1, SOX2, CORO2B, TTYH1, B4GALNT4, KCNQ2, JPH4, PALM, ADGRG1, ADGRB2, LRRC4B, TAGLN3,
EFNB3, DPYSL4, SALL2, NLGN2, CADM3, SEMA5B, GRIK5, LMX1B, GOLGA2P7, MAPT, PRR36, CRMP1, ZNF423, RAB6B, ST8SIA2, GNAO1, MAGED4, UBE2QL1, KIF5A, C14orf132, SV2A, PDZD4, NYAP1, DPYSL5, CACNG4,
PLXNB3, TMEM59L, PTPRF, NCAN, MLLT11, CLIP3, MCF2L, ATCAY, RND2, POU3F3, KIF3C, SNCAIP, DAB2IP, MTSS2, SYT11, CELSR3, VANGL2, APLP1, SYT13, WNK2, NDRG4, FGF11, STMN3, LLGL1, B3GAT1,
CASKIN1, BSN, RGMB, MAST1, PCDHGB6, NOVA2, MAP6, TSPAN11, KLHDC8A, PIANP, ZIC1, CADM4, ZNF853, TMEM108, TUBB3, CELF3, CNTN2, PSD2, SLAIN1, CELSR2, NNAT, DISP3, DTX3, MAPK8IP1, NRXN2,
DNALI1, APBA2, BOC, SOBP, MPP2, SDK1, SEPTIN5, DPYSL3, ADCYAP1, ABAT, NSG2, CACHD1, POU3F2, DDR1, ABCA3, TRIM67, DCLK2, NHLH1, PTPRD, ATP1A3, ARHGEF25, ZIC4, DCHS1, KIAA1549L, KAZN,
RBFOX2, NFASC, ZNF536, DNER, PCSK1N, RGMA, PAX3, ZNF532, RCOR2, STMN4, SNAP91, LMTK3, BCL9, PNMA8A, LRP4, EFS, CALB2, GPC2, CSPG5, DCX, CASTOR3P, PLCG1, TUBB2B, NMNAT2, NACAD,
RP5-1187M17.10, SCN3B, PCBP4, MN1, ADCY5, GNG3, CPLX2, CACNA1H, PHF21B, MAGED4B, SOX9, TUBB2A, SEMA6A, PFN2, JAM2, MORN4, CTNND2, ROBO1, DPP10, DLG5, SLIT1, MARCHF4, AGAP1, NREP, ADCY1,
WNT3, STOX2, GPM6B, MIR9-1HG, FMN2, PIP4K2B, GPRASP2, ELAVL2, ZIC3, PTPRN2, EN1, ARK2C, ATAT1, CNIH2, PODXL2, NEUROG2, PPP2R2B, PNMA2, MID1, DOK4, MAGI1, EBF2, NRCAM, TSPAN18, EFNB2,
IGDCC4, RAB3A, ELMOD1, CDK5R1, TMEM200C, SMIM10L2A, PAM, RBFOX1, LYPD1, LRRTM2, SGCE, DBN1, FNBP1L, IRX2, GRIA2, PCDHB2, PCGF2, SIX2, ENO2, IFT140, NOVA1, CD24, MDGA1, DLG3, GDAP1L1,
TTC3, TUB, TMEM132C, ZNF521, ARHGAP35, NEO1, FEZ1, STMN2, TCAF1, DZIP1, ZFTA, SOX11, ROBO2, CNTNAP2, CRB2, LDB2, MMP15, POU3F4, IRX1, ARHGAP21, TRIM9, ANK2, DDAH1, TOX3, DACH1,
GOLGA2P10, RALGPS1, CLSTN3, MEGF8, PLXNB1, SEMA6C, ZNF711, NFATC4, MAPK10, SORBS1, XKR7, SGCB, TMEM178A, CNTN1, MAP2, OLFM1, NFIX, NLGN3, ADGRB3, CADPS, NAP1L3, PGAP4, TMEM35A, ABI2, RP3-403A15.5,
RUNX1T1, CSDC2, MAGEL2, NUDT11, LRRC55, ADGRL1, PLXNA2, SCHIP1, TRO, WASF3, RGS8, EBF3, KIF5C, SRGAP3, SRCIN1, GPRASP1, PLPPR4, BRINP1, ARHGAP39, FAM131B, FAM171A1, PPFIA4, OBSL1, EPB41L4B, IGSF3
